# ZNF99 (zinc finger protein 99)

Organism: Homo sapiens
Source: ChEA3 tissue library, cervix
Content: genes co-expressed with the factor in samples of this tissue

Co-expressed genes (300):
KCNA7, RP11-229P13.2, RP11-648O15.1, PDE1B, CTB-50L17.14, ZNF677, TAF8, LRRC37A5P, RP11-231P20.6, TTLL10, INSL3, CPAMD8, RP3-499B10.3, RPS11P6, SNX29P2, AS3MT, TLR7, SLC30A8, C6orf141, RP11-58E21.1, RSPH3, OTUD6A, AC136289.1, OLA1P2, IFT22,
ABCC13, ZNF432, PMCHL2, RPL12P42, TRIM69, ZFP2, RP11-457M11.6, CCDC24, EXD1, CEP112, ATP1A4, NBEAP1, UGT2A1, AGXT, PCDHGA8, CRCP, FREM2, SKA2P1, SHH, KCNG4, RP11-74M13.4, KNG1, DZANK1, ZNF487, PPP1R14BP2,
DMGDH, GDF5-AS1, SLC19A3, WDR93, NPAP1P2, COL9A1, CYCSP35, RP11-153M7.3, NOTO, AC145141.1, USP9Y, ZNF726, ZNF101, ZNF829, OR7E21P, ZNF439, AL354828.2, GP2, SNX18P14, CH17-125A10.1, ZIC4, FAM197Y2, LAMB4, RAC1P4, COX18,
MYH4, AC126365.1, AC068044.1, KRTAP5-4, RBMXP2, MCHR2, KRT8P24, KRT18P51, CCDC60, SPTSSB, RP1-140J1.4, MYH13, RP11-417N10.5, HNRNPABP1, BCAS1, ATP12A, RP11-262D11.2, RP11-302B13.1, HNRNPA1P43, HAVCR1, PPIAP13, CTD-2349B8.1, SNX18P12, SUN3, LGALS14,
SLC39A5, PANO1, IQCN, PNLIPP1, CYP2B6, GTF2IRD2P1, COL28A1, GLYATL2, AC098614.2, C2, NSG1, NOXO1, LY6G5C, TBXA2R, SUCLG2P4, AIRIM, BHMT, HERC2P5, RP11-805F19.4, TRAPPC4, ZSWIM7, CLN8, AC092933.4, OPA3, CLCN3P1,
TUBA5P, RP13-198D9.4, GOLGA2P9, LRRC43, DYNC2LI1, NIBAN3, NPM1P27, RASL10A, HERC2P8, GABPB2, WDR17, PRORY, TEKT3, WFDC11, DSCAM, RGS11, RP4-673D20.3, CNTNAP2, MYL10, NRROS, CTB-134H23.3, ZNF716, SULT2A1, RAMP3, GFRAL,
P2RX2, GUSBP5, CCDC144NL, PDE4C, GFRA1, EPHA10, LRMDA, ZNF461, CA5A, TSPAN19, AC138517.6, SYT5, ILDR1, DMC1, EEF1A1P5, TBC1D27P, CIART, RP5-1000K24.2, SEPTIN14, AC027612.3, DNM1P46, MTND1P10, GRM4, ZNF20, SSTR2,
PCP4, POLN, NRL, FAM180A, RAB36, RP11-542C16.2, POU5F1B, TMC1, RP11-756P10.3, FSD1, RELN, PNLIPRP1, RP11-553P9.1, BDKRB1, DEPDC4, SLC36A2, LMOD3, GPR4, LLNLF-173C4.1, CELP, NLGN4Y, TIPE3, RP11-2I17.1, KBTBD12, CDC5L,
XXBAC-BCX105G6.12, AC004076.7, KANK3, KRT8P18, IL17RE, ZNF114, SRP72P2, PRND, CTC-429P9.4, PADI4, AK7, CCL16, LRRTM4, KRT8P11, GNRHR2, CTC-559E9.6, ZNF875, SLFN12L, TBC1D22A, FHIT, DLEC1, FANCD2OS, PTPN7, DDX50P1, DEMA1,
PPM1K, MBD5, RP4-701O16.5, HMGB1P39, FBXL18, MRO, PPM1D, SLIRP-OT1, PYCARD, TSLIG3C, TAPBPL, AMD1P4, AC008132.13, SV2B, ILKAP, ATP6V0D2, RPLP0P2, PDE6A, MYOG, RNF223, ZNF567, GRAMD4P3, SHANK2, CATSPER2, SAR1B,
CD8A, ZBTB8B, DTNA, RPH3A, BCAS4, NAP1L1P1, PAK3, CFAP299, PLEKHM1P1, DCC, VSIG1, C12orf43, MAGEB10, STARD10, TMEM266, AC111200.2, TCF23, ZNF552, TFF1, GATA3, SPACA9, CCDC150, ZNF826P, ZNF264, LRTOMT,
ZIM3, SMIM22, TMEM86A, ZNF250, GNGT1, ZNF540, UGT1A1, LYRM4, MTFMT, NOS2P3, WNT9B, KIAA1210, HTN1, SLC12A8, SLC14A1, CCDC27, ZC3H12D, AC074019.2, RPL21P122, CRB3, KCNMB2, EIF1AY, ELF5, CFAP107, ZNF843
